Compounds and their targets, Probes & Drugs
Organism: Homo sapiens

PD092327: CNR1 (cellular pActivity 5.55); CNR2 (cellular pActivity 5.64)
PD089796: CNR1 (cellular pActivity 5.57)
PD091178: CNR1 (cellular pActivity 5.57); CNR2 (cellular pActivity 7.62)
PD091074: CNR1 (cellular pActivity 5.58); CNR2 (cellular pActivity 4.52)
PD089798: CNR1 (cellular pActivity 5.59)
PD089800: CNR1 (cellular pActivity 5.62)
PD089802: CNR1 (cellular pActivity 5.64)
PD089806: CNR1 (cellular pActivity 5.64)
PD091773: CNR1 (cellular pActivity 5.66); CNR2 (cellular pActivity 5.62)
PD089750: CNR1 (cellular pActivity 5.68)
PD092152: CNR1 (cellular pActivity 5.68); CNR2 (cellular pActivity 7.14)
PD091188: CNR1 (cellular pActivity 5.68); CNR2 (cellular pActivity 7.28)
PD089808: CNR1 (cellular pActivity 5.71)
PD089810: CNR1 (cellular pActivity 5.75)
PD179254: CNR1 (cellular pActivity 5.75)
PD089812: CNR1 (cellular pActivity 5.79)
PD242515: CNR1 (cellular pActivity 5.8)
PD091779: CNR1 (cellular pActivity 5.8); CNR2 (cellular pActivity 5.62)
PD084057: CNR1 (cellular pActivity 5.8); CNR2 (cellular pActivity 8.11)
PD092648: CNR1 (cellular pActivity 5.82)
PD227120: CNR1 (cellular pActivity 5.83)
(1S,2S)-N-Oleoylcyclopropanolamide: CNR1 (cellular pActivity 5.85); CNR2 (cellular pActivity 5.62); TRPV1 (cellular pActivity 7.72)
PD218738: CNR1 (cellular pActivity 5.86); CNR2 (cellular pActivity 7.78)
PD090429: CNR1 (cellular pActivity 5.89); CNR2 (cellular pActivity 6.1)
PD089816: CNR1 (cellular pActivity 5.93)
PD174347: CNR1 (cellular pActivity 5.93)
PSB-KK1415: CNR1 (cellular pActivity 5.93); CNR2 (cellular pActivity 6.32); GPR18 (agonist; biochemical pActivity 7.72; cellular pActivity 7.57)
PD089818: CNR1 (cellular pActivity 5.96)
PD091064: CNR1 (cellular pActivity 5.96)
PD091070: CNR1 (cellular pActivity 5.96)
PD093627: CNR1 (cellular pActivity 5.96)
PD089820: CNR1 (cellular pActivity 5.98)
PD091072: CNR1 (cellular pActivity 6.0)
PD233173: CNR1 (cellular pActivity 6.0); CNR2 (cellular pActivity 7.5)
Sulfonylated piperazine derivative 2: CNR1 (cellular pActivity 6.02)
PD233363: CNR1 (cellular pActivity 6.02); CNR2 (cellular pActivity 7.66)
(R)-SLV 319: CNR1 (cellular pActivity 6.05)
PD091659: CNR1 (cellular pActivity 6.05); CNR2 (cellular pActivity 5.92)
PD091893: CNR1 (cellular pActivity 6.06)
MDA 19: CNR1 (cellular pActivity 6.06); CNR2 (cellular pActivity 7.28)
